Organism: Mus musculus
Source: Gene Ontology annotations
Aspect: biological process
Evidence codes: IEA electronic annotation; IMP mutant phenotype; ISO sequence orthology; ISS sequence or structural similarity

Genes annotated directly (4):
- Fzd1 (frizzled class receptor 1): involved in, IEA; ISO
- Pdgfra (platelet derived growth factor receptor, alpha polypeptide): involved in, ISS; IEA; ISO
- Slc4a11 (solute carrier family 4, sodium bicarbonate transporter-like, member 11): involved in, IMP PMID:33247189
- Wnt3 (WNT family member 3): involved in, IEA; ISO

Further genes annotated to more specific terms (8):
Mir154 Gsk3b Nr6a1 Ltbp3 Sox9 Sox6 Rest Sox5

GO term: regulation of mesenchymal stem cell differentiation
Any process that modulates the frequency, rate or extent of mesenchymal stem cell differentiation.
Identifier: GO:2000739
Parent terms: is a regulation of stem cell differentiation
Regulates: regulates mesenchymal stem cell differentiation
Child terms with annotated genes: negative regulation of mesenchymal stem cell differentiation (3); positive regulation of mesenchymal stem cell differentiation (5); regulation of amniotic stem cell differentiation (1)
